# HOXB8 (homeobox B8)

Organism: Homo sapiens
Source: TFLink, small- and large-scale evidence

Targets (64):
RAD52, VCL, MIGA2, PIK3R2, MICU2, CEP350, FANCG, C14orf119, CCDC124, SUGT1, HEMK2, PNPLA8, UBR7, SLC30A5, RAB11B, CBX8, NFAT5, HROB, EFCAB11, YARS1, S100PBP, NGDN, PYM1, ZSCAN32, FBF1,
RPL27A, SECISBP2, GTF2A2, IK, ABCF2, PSMD8, RECQL, TDP1, FBXL13, GON7, STAMBPL1, NDUFA12, LARP1, FZR1, RNF141, GOLT1B, AP3B1, ZW10, ABRACL, DGKA, ENDOV, HNRNPA1, PRKAB1, NDUFA2, OSBPL8,
ATP9B, PARK7, COMMD8, GINM1, KIF9, PPP6R1, WDR27, CDK19, KDM4A, MGAT1, ZNF174, KLHL18, ARMC10, NCAM1
